Organism: Danio rerio
Source: Gene Ontology annotations
Aspect: biological process
Evidence codes: IBA biological aspect of ancestor

Genes annotated directly (1):
- adtrp: involved in, IBA

GO term: long-chain fatty acid catabolic process
The chemical reactions and pathways resulting in the breakdown of a long-chain fatty acid. A long-chain fatty acid has an aliphatic tail containing 13 to 22 carbons.
Identifier: GO:0042758
Synonyms: long-chain fatty acid breakdown; long-chain fatty acid catabolism; long-chain fatty acid degradation
Parent terms: is a long-chain fatty acid metabolic process; is a fatty acid catabolic process
